Curated gene-disease associations, DisGeNET
Organism: Homo sapiens

HYPERPARATHYROIDISM 4: GCM2
HYPERPARATHYROIDISM, NEONATAL SEVERE: CASR, TRPV6
HYPERPHENYLALANINEMIA, MILD, NON-BH4-DEFICIENT: DNAJC12
HYPERPHOSPHATASIA WITH MENTAL RETARDATION SYNDROME 1: PIGV
HYPERPHOSPHATASIA WITH MENTAL RETARDATION SYNDROME 2: PIGO
HYPERPHOSPHATASIA WITH MENTAL RETARDATION SYNDROME 4: PGAP3
HYPERPHOSPHATASIA WITH MENTAL RETARDATION SYNDROME 6: PIGY
HYPERPIGMENTATION, FAMILIAL PROGRESSIVE: KITLG
HYPERTRICHOSIS, CONGENITAL GENERALIZED: SOX3
HYPERTRIGLYCERIDEMIA, TRANSIENT INFANTILE: GPD1
HYPERTROPHIC OSTEOARTHROPATHY, PRIMARY, AUTOSOMAL RECESSIVE, 1: HPGD, SLCO2A1
HYPERTROPHIC OSTEOARTHROPATHY, PRIMARY, AUTOSOMAL RECESSIVE, 2: SLCO2A1
HYPERURICEMIC NEPHROPATHY, FAMILIAL JUVENILE, 4: SEC61A1
HYPOCALCEMIA, AUTOSOMAL DOMINANT 1: CASR, GNA11
HYPOCALCEMIA, AUTOSOMAL DOMINANT 1, WITH BARTTER SYNDROME: CASR, GNA11
HYPOCALCEMIA, AUTOSOMAL DOMINANT 2: GNA11
HYPOCALCIURIC HYPERCALCEMIA, FAMILIAL, TYPE II (disorder): GNA11
HYPOCALCIURIC HYPERCALCEMIA, FAMILIAL, TYPE III: AP2S1
HYPOGONADOTROPIC HYPOGONADISM 10 WITH OR WITHOUT ANOSMIA: TAC3
HYPOGONADOTROPIC HYPOGONADISM 11 WITH OR WITHOUT ANOSMIA: TACR3
HYPOGONADOTROPIC HYPOGONADISM 13 WITH OR WITHOUT ANOSMIA: KISS1
HYPOGONADOTROPIC HYPOGONADISM 14 WITH OR WITHOUT ANOSMIA: WDR11
HYPOGONADOTROPIC HYPOGONADISM 15 WITH OR WITHOUT ANOSMIA: HS6ST1
HYPOGONADOTROPIC HYPOGONADISM 16 WITH OR WITHOUT ANOSMIA: SEMA3A
HYPOGONADOTROPIC HYPOGONADISM 17 WITH OR WITHOUT ANOSMIA: SPRY4
HYPOGONADOTROPIC HYPOGONADISM 18 WITH OR WITHOUT ANOSMIA: IL17RD
HYPOGONADOTROPIC HYPOGONADISM 19 WITH OR WITHOUT ANOSMIA: DUSP6
HYPOGONADOTROPIC HYPOGONADISM 20 WITH OR WITHOUT ANOSMIA: FGF17
HYPOGONADOTROPIC HYPOGONADISM 21 WITH OR WITHOUT ANOSMIA: FLRT3
HYPOGONADOTROPIC HYPOGONADISM 22 WITH OR WITHOUT ANOSMIA: FEZF1
HYPOGONADOTROPIC HYPOGONADISM 3 WITH OR WITHOUT ANOSMIA: PROKR2
HYPOGONADOTROPIC HYPOGONADISM 4 WITH OR WITHOUT ANOSMIA: PROK2
HYPOGONADOTROPIC HYPOGONADISM 5 WITH OR WITHOUT ANOSMIA: CHD7
HYPOGONADOTROPIC HYPOGONADISM 6 WITH OR WITHOUT ANOSMIA: FGF8
HYPOGONADOTROPIC HYPOGONADISM 8 WITH OR WITHOUT ANOSMIA: KISS1R
HYPOGONADOTROPIC HYPOGONADISM 9 WITH OR WITHOUT ANOSMIA: NSMF
HYPOINSULINEMIC HYPOGLYCEMIA WITH HEMIHYPERTROPHY: AKT2
HYPOMAGNESEMIA 5, RENAL, WITH OR WITHOUT OCULAR INVOLVEMENT: CLDN19
HYPOMAGNESEMIA 6, RENAL: CNNM2
HYPOMAGNESEMIA, SEIZURES, AND MENTAL RETARDATION: CNNM2
